Gene list: Sox7
Species: Mus musculus (genes given as human orthologs)
Database: Harmonizome dataset JASPAR Predicted Mouse Transcription Factor Targets 2025
Description: SRY (sex determining region Y)-box 7. This gene encodes a member of the SOX (SRY-related HMG-box) family of transcription factors involved in the regulation of embryonic development and in the determination of the cell fate. The encoded protein may act as a transcriptional regulator after forming a protein complex with other proteins. The protein may play a role in tumorigenesis. A similar protein in mice is involved in the regulation of the wingless-type MMTV integration site family (Wnt) pathway. [provided by RefSeq, Jul 2008] (NCBI Entrez Gene Database, 83595)
Link: https://ncbi.nlm.nih.gov/gene/20680
Set type: transcription factor
Association: target gene-transcription factor associations predicted using known transcription factor binding site motifs
Measurement: association by computational motif search

Genes (2469):
SYCP3, PRAMEF7, SPIN2B, DEFA6, VN1R5, OR5P2, PRL, SERPINB9, OR8K3, MRGPRX1, ZNF34, OR8G5, OR4C15, SPOP, IFNA7, FPR2, OR4A16, TAS2R14, CWC22, MSANTD5, EIF1AY, OR5B3, SLC22A9, ALYREF, CLDN34,
KRTAP4-5, SSX4B, KLK1, RNASE3, OR14C36, PRSS2, CHIA, LY6S, CD300LF, PCDHB5, OR4X2, OR4C46, ZNF429, POTEA, CDC5L, OR2T5, TRIM5, CYP3A5, KRTAP10-11, OAS1, HSD3B1, SULT2A1, OR2AG2, KLRC1, OR5H15,
CES2, GZMB, SIRPB1, RBMY1D, OR2Y1, OR14A2, VN1R4, ZNF845, ZNF780A, PCDHB4, RDH16, FAM9B, OR7E24, MAGEA10, OR7G1, TCL1B, ERVFRD-1, SPATA31F1, OR5AN1, OR10A3, OR5T2, OR4F17, CYP4F12, KLRB1, CCL21,
LOC107987479, AADACL4, OR10AG1, KRTAP4-3, OR2A14, TAAR8, OR4B1, OR7A17, OR51V1, H2AB2, ZNF233, OR8D1, H2AL3, SLCO1A2, CD209, H4C15, C4A, GAL3ST3, OR2AK2, TAS2R13, OR2H1, MAGEB6, FBXW12, SLC38A1, OR5AC2,
DCAF8L1, KRTAP13-3, OR2AJ1, OR5D14, AOC1, OR11H7, TAS2R46, ANG, EIF4A3, CLEC10A, VWA5A, KIR2DL4, S100A9, PNKD, OR8H3, UGT1A7, OR2A1, SOAT2, OR10H2, OR13F1, PCDHA9, H2BC13, OR5D18, CD226, CLEC4C,
KCNH8, OR7G3, OR10A2, GPR34, SPATA31H1, OR51B6, PROSER3, OR3A1, OR56B1, NLRP12, KRTAP4-12, KHDC1L, ZNF724, OR9I1, ALOX5AP, CSTA, CLEC2D, NLRP9, CCR1, TAC4, OR5K4, PSME1, PDHX, TMEM242, OR10G9,
MPEG1, SLCO1B1, KNG1, MNDA, SLC9A7, CYP4F2, CLRN3, NUBP2, OR4D10, ZNF212, TMEFF2, ADH7, PRR23B, ACOT1, KRTAP5-11, ERICH2, SERPINA3, OR10Q1, SERPINA1, GLMN, TAS2R10, OR56A4, HSPB6, LILRB5, OR5D3,
CD55, TCP10L, TGM4, GBP6, COPS3, ZNF561, APOL3, SPECC1, OTOL1, OR7G2, PCDHGA5, BRMS1L, OR5K3, ATG4D, BUB1B-PAK6, CYP2A7, MS4A5, OR5T3, ZNF558, MBD3L1, IQCF1, SPINK9, TGFBRAP1, SLC48A1, GSDMA,
LOC112694756, TRIM38, GALNT11, MGAM2, KCNJ5, OR7D4, AKAP4, NIPSNAP3A, RNF128, ANKRD40, RTL8C, TPH2, HAMP, SLFN12L, TNFRSF10D, MTERF2, OR4C45, ANKUB1, PPP4R3C, JCHAIN, TRMU, KNCN, GSDMC, OR5B12, TADA2A,
FOXJ2, B4GALT7, LRFN3, PDIA6, H2AP, HLA-DMB, ABCB8, PRSS56, CDK2AP1, TEX47, AKR1B10, POLR1B, BTG2, ZPLD1, DNAJC5, ZNF747, DUSP18, ATP6V1H, ATG14, NLRP10, MMP1, PTRH2, RNF26, MAGEB18, PCDHGA4,
GLIPR2, SERPINB6, SMIM30, INS, CSRP1, CLRN1, OR51Q1, OR4S2, PZP, ATG4A, OR52N2, DSCAM, TXN2, KPNA2, CD1D, VLDLR, CYP4F8, CKS1B, OR56A3, ENTPD4, SRP54, DSG1, RBAK-RBAKDN, NR2E3, OBP2B,
DNAJB4, SPRR3, FZR1, PCDHA4, XKR7, FIBP, CFHR1, KLHL4, FAIM, MLLT10, PPM1F, DNMT3B, SLPI, IPO8, OR2A25, RBMXL3, GARIN3, SAAL1, OR9G4, OR6K2, MAP4K5, ZIK1, HLA-DQB2, NUPR2, CXCL3,
GALNTL6, MED12, CTAG1B, DDIT4L, RTP4, REG1B, LITAFD, OR51F1, ANXA13, KCNMB3, CTNNBL1, PLSCR1, PHLDB2, PTPN6, BPNT1, OR5A1, OR2T7, NOX1, IL7R, IFIT1B, OR8B3, ZNF775, VEPH1, SERPINB3, PCDHGB7,
PCDHA2, PRLR, AKAP9, SPATA21, OR5M9, CRYGS, DPEP2, FMO4, RPL15, DDX59-AS1, ZC2HC1A, DNMT3L, SOAT1, SPSB3, SLC22A13, TTC39C, OR4K15, MPZ, GZMK, GRIN3B, COLQ, STAB1, EIF5A2, SLC6A20, MANEA,
OR4D1, RHOT2, ENTHD1, GRAPL, PASD1, ENDOG, CHRNA2, KRTAP16-1, FCMR, AQP4, OR10X1, MYEF2, LPGAT1, MFN1, PHF11, ARHGEF2, KCNJ13, PCDHGC4, CRISP3, HID1, ACOXL, TMEM252, OR4C6, PMFBP1, TEDDM1,
JKAMP, EIF3J, GADL1, PSMA7, HAVCR1, TMEM61, FTL, PECAM1, SERPINB1, DSG3, CDH15, CST3, MAD2L1BP, INTS4, ACTR5, IL11RA, CA13, LDLRAD1, TXNL4A, GMFB, HSD17B12, SLC28A2, RGS20, FNDC9, BSPH1,
TEC, IQUB, INTS3, TCEA1, SPACA6, DNASE1L1, OR52D1, KLHL38, ZC2HC1B, ANKRD37, ARMC3, SPAM1, OR52R1, OR5M1, ATAT1, ADCY10, GATB, SGK3, PCDHGA6, UGT2A2, TLN2, VWA2, KLF17, MS4A6A, SARM1,
HDAC9, ACACA, BORCS5, PDCL3, GPR31, SHOC1, GPR171, OR10AD1, TRAPPC6B, NPRL3, DYSF, OR4C16, PRDX5, OR10G3, DEFB105B, METAP1, GLIPR1L1, ARSJ, GLIPR1L2, SEMG2, ADAM20, PRPSAP2, LEAP2, NOX3, OR5I1,
DIDO1, PDE6A, TMEM205, CCDC159, TMEM208, GALP, ZWILCH, DEGS1, C1D, DHCR24, ADAM29, RMDN2, SLC60A2, STX18, SELENBP1, TSSK4, TTC23, TRIM26, LPAR4, TAS2R1, TOMM40L, CCDC14, OR6C6, SPNS1, RIBC2,
SLCO6A1, VIT, OR5K2, DHX34, FNDC7, SULT1B1, SPAG6, PDIA4, SAR1A, GTF2E1, ERMARD, PCDHA10, PIGR, TRIM43B, FYN, OR8K1, ABCB11, CYP19A1, MPP3, DGUOK, GARS1, TCF20, SLAMF1, FUBP1, SLC25A2,
RPS16, DIPK2B, UTP14C, CES1, METTL22, PEX16, SMIM10L1, DCSTAMP, VSIG10L, VAMP1, RAB3B, DACT3, SPMIP5, MACC1, LEPROT, SAPCD1, CERS1, TBCE, CAPSL, TIMMDC1, OR10V1, PTP4A1, PPDPF, VWA3B, RUVBL2,
RNF207, CHAC2, SOX30, GDF2, VTN, ASCC3, HGD, CDHR4, MGST1, RNASE1, RXFP1, SLC12A3, OR6C1, MYBPC3, PSMA4, PCDHGA1, SPATA4, MUC3B, ZNF287, OR8K5, PCMT1, LATS1, PCDHB6, KLHL40, PGGHG,
RAB5A, MAPRE2, CCL28, RNF216, CRB1, CHORDC1, ZMAT4, NUP210L, SH2D1A, PTPRC, IL1R2, OR8U1, PXDN, MS4A3, FLYWCH1, OR2L13, GMPR, EPYC, NEU4, OR52H1, KLF7, WDR54, CLDN20, LLGL1, RNASE4,
MMP12, SIAE, FCER1A, GSTO2, RTN1, SLC13A1, COL4A2, CCNB3, ZWINT, C5, SMPDL3A, LAMC3, IFNE, GPR180, IL36G, PHTF2, CLASRP, SUCO, PIM3, SH2D4B, OR52J3, CD79A, SLC36A3, SERINC3, SPINK5,
OR1A2, TMEM154, HELQ, MRPS18C, SLIT3, OR6C76, PMP22, RBMXL1, MNS1, LCTL, BOLA2B, CHST7, OR5L1, STMND1, AKR1D1, TTC39A, LALBA, PLEKHS1, AS3MT, HAVCR2, KRT5, CDKAL1, DCUN1D1, TMIGD1, RB1CC1,
MAJIN, TKT, CHMP1B, APOC3, MROH1, TINAGL1, CFAP45, UBD, HRNR, GKN2, PSMB3, SAMD3, WDR17, TNFSF9, PAIP2B, B4GAT1, OMD, AGXT2, LYZL4, METTL27, CHMP6, DRD3, ZNF510, ANKRD42-DT, CBLN1,
TG, CLPS, SELL, LCN9, RAP2B, UGT1A6, AHCY, GNG10, FCRL1, PELI1, GBP5, SLX9, RCAN1, CPNE2, OR52N1, ZNF879, VIPR2, OR6C75, C4BPA, ERH, SRPRB, TMEM182, FRMD7, PCDHB11, ASB5,
ZBTB17, LGSN, PAQR8, SMARCAD1, CBY2, SACS, OR10D3, TAS2R42, CHN1, PLPPR2, ARHGAP28, PIAS1, TENT5B, AQP12B, SPMIP1, LPA, SPAG16, FJX1, TESK1, SH2D6, CROT, VEZT, SESN3, TRAPPC5, BIRC2,
CD300LG, SBSN, APIP, TSLP, EPS15L1, BBOF1, H1-1, OR5J2, SLFN11, FIGLA, MYOZ1, PEX2, MCM3, UBB, ABL1, GPR37, SLC26A1, MYCL, PHF20, KIF4B, IRF6, FDFT1, VCL, MORN4, VIPAS39,
HCST, MIURF, LCE5A, SLC16A12, NFIB, APRT, PPME1, SUPT20HL2, NLRC4, SAA4, HIF1AN, TNN, LARP4B, HYCC2, SLC39A12, TMEM60, CFAP73, LEKR1, ANGEL1, B2M, CRABP1, CBR1, PTGER2, GPR83, PAN3,
SCARB2, CYP21A2, CASP12, OS9, MINDY4, EXPH5, GLS2, BAALC, ZNF691, TMSB4Y, LNPK, DDAH1, FFAR1, TP53RK, SCO2, MAGEB2, SPMIP10, ECI2, TMC1, TMEM35B, POM121L12, PPP1R14D, UBASH3B, DNAJC5B, BCL2A1,
DGLUCY, CALHM4, OR4D2, APCS, NDUFS4, GSTP1, VPS41, CCDC24, IVD, PAQR3, TXNIP, MAPK8, ENGASE, EDAR, MRPS26, ACOT13, RAB1A, ZAN, EMB, UBR1, OR9Q2, EPC1, OR51A7, FMNL3, DDX18,
PIR, CYP7A1, TNP1, SPINK14, TSPAN13, SPATA6L, SPON1, ACRV1, PRPF18, RBM19, USP40, TMEM214, CASD1, CFAP107, SPTLC3, DNAJC14, MUCL3, CKAP2, MZB1, DLEC1, OGT, DIPK1C, DEFB130B, RNASEH1, CASP2,
TIGIT, HINT3, KDM6B, OR13A1, RAD9B, HOXB3, UBE2E3, ATP11C, CFAP69, PMEL, GRB14, OR6N2, DDX39A, RESF1, CAPZA2, JARID2, ACO1, EMC2, CREB3L4, KYAT1, ENO1, IFNG, CEP44, FBXO8, CLEC4M,
PACRGL, LMTK2, SPATA31G1, ASZ1, GRN, TMEM250, OR6F1, PEF1, CLDN5, MRPL13, OTOA, PRKD2, VDAC2, ENO4, HSPA12A, DGCR6L, SENP2, OCRL, PABIR3, ALKBH8, CDHR5, SLC6A4, SLC35E2B, RBM47, FGD1,
CXCR2, TMEM232, USP44, CCL8, SLC45A2, SIRT4, ABCB1, XPO4, ANXA3, MATN1, MYO1A, SRRT, ZNF266, TCEAL9, ZNF358, TRMT11, SLC4A1AP, AIPL1, EIF4E2, KIF24, CNTN6, CRYBA1, M6PR, SEM1, WDR62,
ZFPM1, SLC38A5, ABHD12B, JADE1, PYROXD1, GJE1, CD8B2, OR5V1, TPGS1, MPZL2, THEMIS2, TRABD, COA4, POLN, H1-3, LRIG1, SAXO1, DLK2, ASPN, IGFBP1, POU6F2, ACSM2B, CCDC93, STYX, WFDC13,
LIN7C, MKNK1, HECTD3, DAPL1, GALC, PNMA8A, GPR15LG, MGP, RSU1, ECT2L, DYNC2I2, FOXN4, ALPP, LNX2, PGAP1, OR5AL1, KCTD18, SLC39A10, OR8D2, LRRN3, SMCO2, SPPL2A, ART3, BTF3L4, OR51E2,
OR51C1, OR5W2, CT45A10, SKA1, SHF, TMBIM1, SIX5, CFDP1, PLK4, XRCC4, TMEM167A, ZNF541, EPHA7, DGAT2L6, SRSF10, SYNE1, KLHL31, PLA2G6, TLR6, TENM2, CYP2C18, ACBD7, TNNT3, LYSMD2, BUB1B,
TSPAN33, STMN3, AGL, CMC4, OVCH2, ANKRD40CL, AKAP12, SMG9, ZNF329, OR9K2, YES1, C1QTNF2, GRIA1, MTO1, NOVA1, GNGT1, UCMA, TMEM165, PSMB10, OR6C2, METTL2B, PRDM14, KCNJ14, LDHD, CDC16,
CHIT1, SPINT4, SLC22A14, PAGR1, RBIS, MUSK, DNASE2B, RANBP10, GML, CD24, DAND5, F12, OR8U3, CCDC30, EPCIP, ZFP36, OR6B3, AMN1, PRKCQ, SSR3, PMEPA1, SCN3A, CCDC196, KCNE3, ISOC2,
CSF2, PEMT, CAPZA1, CREBZF, CNTLN, KDM4C, PABPC3, TCP11X1, DLX6, LRIG3, SMC1B, ETV3, PNRC1, SCOC, RAB5B, SPMIP8, PSMD12, IL1A, PSMC3IP, WDR64, IAPP, RABL3, AMHR2, TENM4, TBC1D22B,
TMEM217B, GPR141, ADGRF3, TBC1D21, GPLD1, CD200R1, GFRAL, PAM16, DYNLT2, KLK9, PHC1, OR52E6, SPDYE21, CD96, VCAM1, PGM3, PCDHGA8, NOXRED1, ZNF532, UPP1, SLC6A6, STARD3, PLPP7, POLG2, FRMPD3,
NXT2, SCAF8, CCDC3, APTX, CD300C, ACAD10, SACK1A, GSTM2, GAL3ST1, TMEM115, RBM4B, PLPPR3, MRPS15, PDSS1, DYM, ODAM, TMPRSS7, G6PC3, SYN2, MARCKS, ZNF445, DEFB110, SELENOI, RRS1, NAALADL1,
CCDC34, CALCRL, GJA8, MDFIC2, DACT1, CACNA1C, NOM1, ZNF420, NRDE2, SLC36A1, LIPF, RAB13, DUSP12, HLA-DRB5, TMEM95, S1PR4, TEX26, PLP2, NT5DC2, TSBP1, CD247, MYRFL, EID3, LARGE2, FBXW10,
KRTAP27-1, CXCL12, TMEM123, DEFB132, GPNMB, SMPX, DCX, LPP, MYH15, H2AC4, CAB39L, SETDB2, KRTAP13-2, OR52N4, PDGFRA, SLC46A3, MID2, CCDC192, MATN2, ZBTB7A, FLT4, CACNG1, ZNF239, ELFN1, SFXN1,
CDKN1B, LMOD2, BRF2, ZNF830, CCT6B, ABCG1, CCDC178, ZMYM1, OR11H6, CELSR3, PRX, PLIN3, RAD21L1, IFIT3, UGT2A1, TMEM47, CR2, CEP57L1, SND1, CPT1A, RPS14, LANCL2, OR2K2, UGT1A3, PRDX1,
DHX40, SDHC, COASY, CASQ1, AURKC, ACTL9, FBXO38, ARHGAP17, SFRP4, ATG2A, COL4A1, KCTD20, TOR4A, PCDHGA9, SLC4A3, RBMX2, TREX2, DLGAP1, CSRP2, DCAF1, CRTC1, BEND5, KCTD4, ZSCAN18, MYMK,
UBE2E2, MEAK7, DDO, SPATA31A1, CPA4, PITPNB, WDR77, FRRS1L, NFATC2IP, WSCD1, CDCA2, PIAS2, TTC13, GOLPH3L, TAS2R60, NYX, AGXT, SUCLG1, FBXO44, TLR3, ACTBL2, DRG2, ANGPTL3, HEATR5B, GPATCH11,
DMAC1, ARL9, PRSS53, AIF1L, ABCA4, SMIM9, BCKDHA, OR1I1, CHRM2, NPW, CRYBG2, PCSK7, ATXN3, MGAM, RICTOR, SIPA1, EMX2, MGAT5B, SLC16A4, PRR22, SLC39A2, PIF1, ACOT9, COX20, RPE65,
CCNDBP1, HNF1B, DDX1, ALDH1A1, LRRC58, NUDT5, CDC123, HMGN5, OR13D1, TRPV3, NTRK2, OR4A47, MARVELD2, THSD7A, PIGG, ZNG1F, GHRHR, TAS1R3, FBXO22, TTLL10, MMP7, ACSL3, TMEM225, TUSC3, HACD3,
P2RX7, YKT6, EBAG9, PCDHGA10, CYRIA, OLIG1, SNAPC3, IL1B, SNX4, CCNA1, EFCAB14, ZNF292, OR6C3, PAPPA, SENP7, PGLYRP1, WDR75, ATP6V0D2, ATF3, ALKBH3, OR6B1, MAGED1, WNT2B, CDK20, TSPAN10,
CYTH2, RBBP8, CHRM1, RRP1B, APOA4, R3HDM4, TLR1, PRR11, PKD1L3, PRDM4, DBH, CHRNE, PRKCSH, POU5F2, NME3, CUL9, SUCNR1, ADAM12, CDK16, ASIC5, CDC14A, CTSS, HSPA5, PLA2G4C, ERO1B,
CRISP2, EIF5, LIMD1, SGCE, PRRC1, PLEKHA6, ATP2B3, KRTAP5-2, CRISPLD1, TTC9B, CHRNB3, RERE, NR5A2, GOT1L1, OR52B6, CCDC90B, PCGF2, SMN1, ZBTB11, PIGA, ZNF467, FRK, JMJD6, METTL23, NAA40,
PRKCB, NOTCH1, LCP2, YBEY, FAM114A2, CLDN9, ELP6, SDHAF1, DCLRE1C, MYO7A, ARMCX6, CHRNA1, BMP3, BICD2, PCSK1, NEU3, PTGR2, BNIP3, CES4A, SRSF4, PYM1, TNFAIP8L2-SCNM1, LYSMD1, GSTM1, HUWE1,
UBE2U, DIRAS1, CLEC7A, MS4A18, RNF103-CHMP3, PIGO, SNRPN, OR8B12, NDUFB3, PIGP, NABP1, FGD6, NMRAL1, KAT2B, ADAMTS15, EFHC2, MFSD8, ABHD18, B9D1, ZFP90, ZNF688, MAGIX, MESP1, SAXO2, EFL1,
CA2, TMEM17, ANK3, NT5M, STYK1, AGTR1, DUSP29, LRMDA, TEKT1, CLCN6, SLC5A9, RAB9B, ACTL6A, MICA, ASCL4, ZFP14, GTPBP10, HAGHL, MS4A8, DDX56, LINC02268, FAHD2A, LASP1, ADGRB3, FUCA2,
ST7L, RNASE9, FHDC1, FBXL5, FLAD1, PCDHGA3, SNF8, IRAK1, ETV3L, CLEC3A, GIPC1, CENPP, MRPL53, CROCC2, ODF1, FNBP1L, TREML1, ARF5, AIF1, NDUFAF4, STOM, OR10S1, PCTP, CEP72, KRTAP26-1,
LRP10, CES3, TNFRSF19, MYO15B, TMEM38B, GPRASP2, MCM6, DPEP3, FCER2, GPR65, EPS8L1, PM20D1, WBP1, BPI, GLYR1, PPIH, ZSCAN20, EHF, GOLGA3, DYRK3, LANCL1, CDCA3, USP5, ARHGEF7, PLPPR5,
MTHFD1L, RAB19, UNC79, IQCJ, ST3GAL3, PLXNA3, HAGH, GAPDH, TMPRSS11A, AAR2, FBN2, SERPINA9, SYSRN, DIS3, PIBF1, CDH9, SCN2A, KCTD17, SPACA1, PCYT1B, RARA, ELP2, C8A, EXD2, ACTR1B,
RORA, CYP1A1, IL36RN, HILPDA, GPHB5, TMOD3, AGAP1, EFCAB8, MAIP1, SLC5A2, TRIP10, MAX, OR8G3, A1BG, ETS1, AKAP14, EXOSC10, USP11, CXCL9, CIMIP2C, ALDH7A1, GABRP, DKK2, FSHR, SRFBP1,
WWP2, SCGB3A2, TBC1D32, MMAB, IGFBP6, GPC2, PSEN1, STAG3, CUL2, KCNAB1, COX5B, RNF2, PRSS54, VPS72, TMEM207, TSPAN32, TMEM248, HBA2, OR52A5, SERPINA5, PLCXD3, C2CD3, PEX26, TMEM35A, BGLAP,
KBTBD6, CNOT3, QRICH1, ACSF2, C1QTNF5, ZFP37, PINX1, NAALAD2, RAD51, MTERF4, ACP3, SPATA16, CIMIP3, RAPSN, TBCEL, ASPNAT, TEX38, GRM3, DOK5, RIOX2, EDARADD, RXFP4, MARVELD1, LIPG, RBM7,
ARAP1, IQCC, TMEM275, SEPTIN10, ADPGK, SLC25A52, GCSAM, MRPL38, CD59, TRIM10, TTR, LHFPL3, ITGAV, TRIM7, GRAMD2B, ATF7IP, SEC11C, CDH4, MEX3B, NCR1, SPX, PSME2, TMEM63C, LRRCC1, SERPINA7,
AGBL2, SERINC1, GGT6, SMIM12, IL3, DMAC2, SLC68A1, TMEM69, SEMA4F, ATP8A2, STIM2, NISCH, NUMBL, ZSWIM1, BCL2L12, COL17A1, AIM2, ADIPOQ, CYLC1, LMO4, CAPN8, USP15, EFCAB12, ARHGAP29, PHYHIP,
CHRNG, VPS29, NCAPG, S100Z, AMBP, ANKEF1, CIMIP7, CCNYL1, OCM, THSD8, C1QL3, LRIT3, TEX13D, HAPLN2, OSTC, RBM22, PMPCB, PDE2A, MRPS24, PRSS8, PPP1R9A, OR56B4, SLC25A17, EVA1C, ODAPH,
KRTDAP, DNAJA4, ZBTB7B, SGO1, TERF2, SPATA46, ELP5, PFDN5, RUVBL1, PARP16, CCNH, MAGEB16, CDK3, KY, BCAR1, COMMD3, NUDT14, VIPR1, PPM1A, DFFA, LAMP1, CTDSP2, CWC25, NUP62, MAN2C1,
LYZL6, XIRP1, TCAF1, PSRC1, H2BC4, SPATA13, MILR1, PYCARD, CHST9, RAB27B, COLGALT1, SIPA1L3, DEFB125, PHC3, JHY, STMN2, NUPR1, OR1N1, OTUB2, TSNAXIP1, HADHB, HADHA, AK4, TSPAN15, GPM6B,
DCP2, TUBGCP5, HAO1, NDUFB1, CHAMP1, ZKSCAN4, NME7, MYOCD, USP18, ZNF597, KIAA2012, ISCA1, NUDT2, APEX2, PTPRH, STK24, TMEM178B, ARL5B, GAPVD1, TARS2, NMT1, DCAKD, ZNF473, SLX1A, LANCL3,
PPP1CA, ALDOC, SLC5A12, TAFA2, VEGFD, PLAUR, FBXL15, DIRAS2, IDO2, ZBTB33, ABI3BP, MRPL1, D2HGDH, TMEM259, APOOL, DDX39B, SELPLG, KCTD15, NLRP4, TCF7L2, TECRL, UMOD, MAPK10, JCAD, XBP1,
LAMC2, ADRB2, OR4C12, LENG8, NLRP1, RPAP2, AGTR2, MRPS35, KRT12, CCDC126, CDRT4, NDUFA9, ZNF354C, LYRM2, TEX35, OR52K2, MARCHF10, INPP5F, OR2B6, FGFR4, SH2D2A, CACNA2D4, MRPL44, WDFY1, CCRL2,
MICAL3, POT1, ADCY8, NLRP14, LRRC17, CCN4, USO1, TRIM45, ZSCAN29, TUBGCP4, CPA1, SAMSN1, OR1D2, RNF19A, NXF3, EVI5L, FAM169A, ESPNL, SCCPDH, SLAMF9, CAPN10, OR4F29, CMTM2, TMOD1, CBR3,
CA14, VSNL1, HHLA1, RPL28, VSTM4, DMTF1, ATP6V1B1, CXCL17, SLC11A1, OTOR, HGFAC, MYL12B, PARP9, SLC13A2, MSGN1, BPIFB3, ANKRD34A, TERT, CAVIN4, IGF1, TMEM106B, OAS2, KLF6, EPHX4, SH3RF2,
RPL38, SASH1, ZNF444, CDC42EP2, OR51T1, ZDHHC9, TANK, ZNF414, TUBAL3, GSG1L2, DNAH12, ZNF160, UBTFL1, MAP2K2, NOPCHAP1, GPCPD1, METAP2, NKX2-6, OR4F6, CAPN13, H2BC18, MED23, YJU2, TEX10, KDF1,
DNASE1L3, ZZZ3, ERCC6, SPATA17, PIGH, WDR49, IL1RAP, RSPH10B, PPP1CB, MEIOB, GPX6, ZFP30, FOXI2, THOC5, HAUS3, THOC2, MX1, ARID5B, ANGPTL1, ALLC, OR6C65, GIMD1, USP51, SACK1G, POU3F1,
CALHM6, PKN2, FKBP11, SLC22A12, HSD11B1, TRUB1, PRICKLE2, SLC43A2, FMR1NB, CLDN15, OR5F1, PDE9A, OR10Z1, CLCN1, NSFL1C, ALDH8A1, OPN5, KMT5B, MND1, LY6G6F, NDUFAB1, GPR39, NANOG, TMC2, BCL9L,
PGCKA1, TCN2, CNGA2, MBL2, RHCG, PIK3C3, SALL4, PPP1R9B, FILIP1L, DYNC2LI1, PPFIA2, TMEM223, KMT5C, MARCO, ADCK1, KRTAP4-1, CATSPER4, CNGB1, MRPS14, HEATR3, ANGPTL8, AQP2, PLAAT3, OOSP2, GPR137C,
CLU, ACSBG1, GLRA2, JMJD1C, GPR52, HOXA3, TRAF3IP2, EVX1, ULK2, LAMTOR2, UNC119, GUCY2C, COL27A1, RTL9, MRRF, CCDC157, GGT5, SF3A1, GRAMD4, MRPS18A, DDX52, PDE7B, CLASP1, CLEC9A, EDC4,
GNAT3, CSN1S1, CSF3R, HOXB1, ZMPSTE24, DNAH7, KDM4B, SPATC1, GRB10, OR10G6, XPNPEP1, CFAP95, PCK2, MAP3K15, AMOT, DSPP, SPG21, AIG1, NOC3L, CLDN4, CCNI, TTC3, MAGEL2, PKD2L2, SLC6A15,
SYNE4, TFEB, MRPL34, PCBD1, ZNF436, TIAM1, NFATC4, ARL11, P2RY12, TRHR, PEAR1, GLYATL3, HCRT, NDUFS2, TLR8, NGLY1, TRIM6-TRIM34, ENTPD5, SNAPC1, CHD8, CCDC184, SSTR5, CTNS, NDFIP1, STPG4,
BTN1A1, TAS2R40, NANS, NXPE2, FUOM, CTIF, IL13, TDP2, ZNF483, PIKFYVE, TTC8, UBE2Q2, TBATA, P4HA2, CELA1, TM2D3, OR6C74, SCHIP1, SQOR, MRPS9, MYH3, TLR7, TNFRSF11B, ELF5, FOS,
UNK, CSTF2T, ABHD3, NHSL2, BDKRB2, SDC1, DTD1, CS, OR2V2, CD74, FBXO47, TMEM174, BMP15, MAPK6, SLC8A1, CA6, PANK2, SPMAP2, NDFIP2, ELOB, CYP26C1, NPSR1, MRPL23, CPNE4, PGK2,
OR6C70, SERPINB11, MTMR12, F9, METTL9, ANKMY1, ITCH, ERGIC2, SCGB3A1, GUF1, GLB1L3, OR8B4, WNK3, FSTL1, DSG4, MSANTD3, GID8, OLAH, PLA2G12A, ZNF697, RNF223, RUNDC3A, CSGALNACT1, IPO5, TRAM1L1,
ALPK3, RPUSD3, YWHAZ, OR51I2, SLC12A1, ZMYND10, CXCL10, PALM2AKAP2, ZSCAN21, TMT1B, LRRTM3, BNIPL, NREP, SPC25, WIPF2, L3MBTL4, GPR87, RPL35, ASPSCR1, MRPL36, STK4, CSRNP2, PRNP, APH1B, GABRG1,
IL38, LIN28A, VWA5B1, UBR7, GON7, MRPL3, IL12RB2, ANXA10, PLA1A, SELE, COLEC12, TRPV2, SNRPA1, NT5C1B-RDH14, KCNK13, CFAP126, ZNF25, NR1H3, ACP2, TMEM236, TOP1, GRIPAP1, IL17RC, SUV39H2, HINT1,
ERCC3, PCDHB12, CLN6, OR51F2, ARL6IP1, PTER, MYLK3, KLK6, ZBTB14, ARL6IP5, REC114, SPAG11A, HIGD1C, TAAR2, AWAT1, CKB, KRTAP11-1, KIF3C, MS4A4E, FSTL5, CCT6A, PSPH, AGO3, CNNM3, CLCF1,
DYNLT4, FBXW2, CLEC5A, ARIH2, PCDHGB2, MAP3K13, APBB1IP, TPTE, SUGT1, RAB8A, KIFC3, GP2, OR52B2, TSLIG3C, FGF10, GK, OSBPL3, ESM1, PRSS16, SEPTIN14, COQ2, RIPOR2, GNG5B, CDC40, GIN1,
FABP6, YIPF1, HPN, NFKBIE, INPP5K, POLD4, NPPC, ADGRV1, ZNF536, BRCC3, MS4A2, LRRC3C, EIF4ENIF1, POLR1D, SOHLH1, OR5B21, MROH2B, HECW1, PEX11G, DDX27, SPART, DIXDC1, CSTF2, DLST, PROX2,
PHAF1, H2BC5, FREM3, OR4C5, PEX14, KLHL28, TOGARAM1, KIAA1549, ERLIN2, PTPRCAP, CSRP3, UBE2A, ARHGEF26, CACNB3, SIAH1, MTMR1, PTPMT1, OR8S1, SPAST, INAVA, BBS7, PTGIR, CPT2, ZMYND15, PCDHB7,
SLC35F5, KLKB1, TMEM94, PDE6H, LSM4, MIS18A, IL22, DEFB103B, DNAL4, SGMS2, SEPTIN6, DUOX1, PKD1L1, PSD2, SP7, RBBP5, GJD2, IKZF2, TKTL2, UNC13C, CFI, ZBTB34, TMEM26, SLC25A27, LDHAL6B,
RNASET2, MAGEB5, CTSO, PDZK1, CD160, H2BC11, RAPGEF6, TBCD, EEF1AKMT1, FUNDC1, GNL3, PBRM1, MCM7, DEFB131B, MED18, ACVRL1, NR2C2, COL6A2, PLEKHO2, NEK5, ABCA1, NICOL1, SRP19, RPRD2, BBS5,
NAMPT, TFF1, EXT1, KCTD2, ATP5PD, RBM4, ADAP2, HERPUD1, SLC13A4, DLK1, ABHD16B, ACKR4, MLF1, RPH3A, CIAO3, CTPS1, NDUFS7, PRORP, CHPF2, CDH12, ALDH3B2, EDN3, ERICH6B, CPXCR1, SNRPF,
EIPR1, PROK2, ELOVL5, RNASE7, PPARG, IL1RAPL1, OR1S2, COQ3, HSPBP1, OR2W3, OR4N5, IFNGR2, HNRNPC, PLD2, GORASP2, KCTD11, INPP5D, CCDC158, DERA, TIMM21, TMT1A, NHSL3, DPT, LRRC74A, RECQL,
PCDHA5, INTS14, CXADR, MGST2, GALR2, ADHFE1, PSMD6, IL2, LDHC, OXCT1, DNAJC6, TIMD4, MTBP, MIA, RPTN, CASQ2, DNAJB5, SPAAR, ZC4H2, SHC3, OR10J5, CHD7, SLC17A7, MRPS2, CCDC172,
BBS9, OR5P3, SALL3, AQR, FSD2, HOXA6, HSPA9, TAAR1, SCAF1, ADAT2, ZBTB32, SP8, GPX7, GDI1, ZNF692, NUDT21, UBA7, TM2D1, RAI2, PWWP3B, ALX1, USP7, RFLNA, NT5C3A, CELA2A,
VPS11, APOL6, DUS1L, EMCN, CTSC, EMC9, NDC1, NPPA, EPGN, FABP9, PNLIP, SLC36A4, ELAC1, NUTF2, SLC2A4, NGDN, CNGB3, ATP5MGL, CKAP5, PLA2G2C, SLAMF7, PITRM1, PPY, RRH, SCGB1C2,
TRAF7, SCGB2A1, KCNJ15, LIPM, RNF144A, PLPPR1, WAS, DSTN, CAPN12, MUSTN1, BANF2, RAD51B, PIGM, ARFGAP1, IFITM5, BTG4, C3AR1, RGSL1, LIN7A, CPOX, IDH3B, FLG, CDH19, UBE2V2, A1CF,
MTHFD2L, NHLH2, SLC6A16, SIX6, NKX2-5, IL17D, MTHFSD, NME8, NIT2, PCDHGB6, TRIM2, GIPC3, AKR1C1, NFAM1, SLC9B1, OR2A4, PUDP, ADGRA1, CABS1, NRL, TM7SF2, GSK3B, PAFAH2, CTTNBP2, OR51B4,
TSTD2, AP1B1, PDE7A, SLC24A5, DTX1, SPCS3, MSANTD4, CALML5, OC90, SLC9A4, PDCD1LG2, LZTS1, MOSPD2, CELF3, CCDC116, DYRK4, FSBP, ST6GALNAC1, TMEM168
